Organism: Homo sapiens
Source: Enrichr library TargetScan microRNA 2017
Set type: predicted targets of a microRNA
Resource: http://www.targetscan.org/

Genes (561):
SCNN1B, SBDS, GPHRB, GIN1, RPE65, GJC2, FN3KRP, GABRB2, DHCR24, TTC17, MX1, PRMT2, ZNF532, CRK, SLC12A6, ANAPC10, NPAS3, TBK1, CNIH3, FAM181A, INPP5K, PRKAR2B, COPS4, PRDM16, SSX4B,
MFAP3, ZCCHC24, GREM2, SETD1B, JAKMIP3, BMPR2, CIAO3, RDH12, WDFY1, SLC37A4, SGPP1, BEND3, SMARCA4, SZRD1, SMC1A, RABGEF1, ZNF569, CNST, SOX4, CALCOCO1, PRMT6, SLC39A9, MOB3A, TNFRSF10B, CHRNA4,
PSMD13, NOTCH2, C1QTNF6, OXSR1, SNX27, BRMS1L, SHANK3, ZNF419, PRPH2, QSER1, KCNAB2, FIBCD1, EIF3B, PLCD1, CDC50A, RSU1, HBP1, RIDA, C4orf46, ZBTB2, CRKL, DTD2, GAS7, PLOD2, NCBP3,
AMMECR1, CACNA1H, ALDH1B1, CLEC4F, TET3, API5, MARK3, ZCCHC8, KPNA1, TMC7, CREBBP, IPPK, PTBP1, TOR1AIP1, NRCAM, EMX2, GABRA4, INO80D, TRDMT1, ZXDC, CLDN9, TMEM70, MICAL3, PHACTR2, FCGR2B,
FUBP3, EFNA5, SLC16A2, ZNF362, NPLOC4, SPO11, SLC5A3, CDK9, MYRF, MMP25, FRY, NFIA, QKI, ZNF561, WWP1, CCDC88C, ZNF286A, MECP2, MIEF1, BDNF, GNL3L, PPARGC1B, CEP20, F5, ELOVL4,
ZNF772, HARS1, NEURL4, RFLNA, COA7, FBXW2, ICAM4, SH3PXD2A, MAPKAP1, TSPAN13, PDP1, C1orf52, RBM17, NPTXR, B4GALT6, USP18, GPRC5B, ONECUT2, CAPZA1, WIZ, AMDHD1, FUT2, FCHO2, LPIN3, SPG7,
CTDSP2, SPRING1, RGS7, TRAPPC10, ERG, ASCC1, NKD1, ADO, STK35, SPATA18, PPP1R14C, HLTF, DBT, SIN3B, ADCK1, RIMS1, SLCO5A1, TAGLN3, ACADSB, ATG9A, SATB2, PITPNM2, ENDOV, MAGEH1, EDF1,
CRH, ARHGAP12, SRGAP1, CCND2, ARHGAP39, EOMES, GUCY1B1, VXN, MAP4, RASGRF1, KIF21B, FAM117B, DAZ4, TMEM229B, CPE, CERS6, IRS1, TAF5, FOXP4, MCM5, PAK5, CNGB1, GRAMD1C, UNC5B, PLXNA4,
GLYR1, CACNB4, PRH2, CHMP6, TPM3, PPP1CB, STX7, SLC6A12, BEAN1, ZKSCAN1, SHOX2, MCUR1, SKA1, UBN2, ZNF700, HLCS, TSC1, MAP3K12, SEPTIN5, LRRC8A, RPS6KA1, ATP6V1D, CCDC127, EHMT1, ENC1,
ITPR3, MACO1, PGM2L1, XYLT1, PLAG1, PTPRD, NAV1, ATG16L1, CYTH2, KIAA0930, PNMA8A, CDK5R2, TRIM58, MYEOV, SNX6, PDZD2, ZNF286B, ZBTB34, TMTC2, LRRC47, TJAP1, RTN4RL1, RDH10, PHC2, CEP164,
MPDU1, RIPK1, PER2, TBC1D14, USP31, SSR1, NPAT, MAVS, IGF2BP1, GEN1, RLIM, CAMSAP2, ZNF320, AJAP1, SLC12A5, SCP2, OLFM3, DBP, TMOD2, SUGP1, TRAM2, LRPAP1, RARG, PISD, YBX3,
MAP3K13, RPA1, GRIN2A, ELAVL1, BNC2, ZXDB, ATP2B2, OTUD7B, USP7, DCTN4, DNAJB3P, VEZF1, TLX3, TRMT6, CUX1, GBP1, MPST, CDK6, BRWD3, RNF207, SOCS4, MISP, C1QL4, LEPR, SDC1,
MKLN1, ASTN2, PITPNM3, RS1, WDR88, CPNE3, TEX261, SLC38A7, TCTN3, LONRF2, HSPA13, RMDN3, FAM199X, CEP350, CXADR, FAM219B, THSD4, SNX13, DIABLO, DOCK1, MGST3, NCOR1, PSMF1, DSC2, SLC25A24,
LEPROTL1, LTN1, LPP, ATF7IP2, SLC4A10, ADAMTS15, LAMC3, KCNE4, RCC2, SAMTOR, ZNF670, STARD7, EHHADH, TCF7L2, HTT, LINC02693, FAM78A, SMARCD1, ZIC1, MTMR7, DUSP7, LIMCH1, ABR, RMND5A, AP1G1,
TENT4A, VPS72, AMMECR1L, ZNF282, MORF4L2, HAND2, AUTS2, MTMR12, ADAM22, COL7A1, IFFO2, MSI1, HOXD8, CCR6, PGGT1B, ZNF275, PURB, FAM13C, AP3S2, DPY19L4, RNFT2, PCSK9, RXRA, SH3TC2, CACNA1E,
ZNF446, PWWP2A, PNPO, FAHD1, DPP6, RGS2, FGFBP3, DDHD1, VEPH1, FHAD1, SAFB, CASK, BICD2, TP53INP1, ZCCHC14, HOXB9, ZMYM3, DYRK2, KCTD5, CDHR1, PPT2, VANGL1, USP37, LIN54, ADAM9,
ZNF624, SPATA2, RPS20, CACNG2, NANOS1, ORC3, AK3, PDLIM5, SLC39A13, ISY1, MDM4, CHST15, DAPK1, UNC45B, ZNF527, SMU1, ADAMTS5, ST8SIA3, SIDT2, PDK3, RHBDD1, EIF2S2, PGP, CALM1, SLC7A1,
DAZ3, GMFB, IRX4, CACTIN, LRRC57, SFRP1, IL17RD, PRTG, LIFR, AKAP5, SLC16A9, ZMAT3, RNF139, SCN8A, FOXP1, DDX6, EOLA1, TMEM215, GATAD2A, TXNDC5, ANKLE2, LANCL1, DGKB, STARD13, SNTB2,
AP5Z1, GLIS1, TGIF2, RNF216, WSB1, MYNN, SLC23A1, IRF4, CEBPB, SS18L1, SPATS2L, UBE3B, PPM1L, DCAF15, SYS1, MACROD2, GPHRA, LRP8, POU4F1, HOXA13, HEY1, TMEM192, DAZ2, BMF, PHC1,
TRAF3, CBFA2T3, GORAB, ZNF148, SATB1, ARMH4, NEDD4L, BCL11A, GAP43, MAPK9, RIC8B, LSAMP, EARS2, MAP4K4, CMTR2, BTBD19, TET1, DAZ1, PARP11, MOSMO, ZNF154, ANKRD52, FXYD6, NKX3-1, ZNHIT6,
NDST1, RHOBTB2, MAPRE3, PSME3, UBL3, NSD2, SSX4, PI4KB, USF3, PDE10A, SLA, RGL1, PLAC4, EPN3, EPHA8, PLEKHM1, PLPP6, CALN1, GNG4, PXMP4, TMEM134, CPSF6, FZD5, CD209, PAN2,
HOXB2, EFR3B, RNASEK, EGR1, RRP36, DENND5B, NPTX2, TTYH2, ARPIN-AP3S2, ERMAP, SKIDA1, JCAD, MRPS7, LBH, PDGFC, KSR2, GRIN3A, TIMP2, ASTE1, CENPV, BCL2L14, LYZ, ERBB4, SP3, TJP1,
PAFAH1B1, JMJD6, HSPA12A, UBAP2, SCN9A, MAP3K1, OTULIN, C9orf163, CAND1, TSPYL6, ACTA1

Gene set: hsa-miR-191
